HCC-78
Homo sapiens, Harmonizome dataset COSMIC Cell Line Gene Mutation Profiles

Set type: cell line
Association: gene-cell line associations by mutation of gene in cell line
Measurement: gene mutation by data aggregation

Genes (447):
KCMF1 NOTCH3 CES1 PSAPL1 PRRC1 ZNF451 TTC28 CTDSP2 ABCC1 COL21A1 ATG16L2 OR4K14 EVC2 MLLT10 TRPC6 MKI67 DHCR7 PRR18 E4F1 HOXA1 FANK1 MPRIP OR1E2 ZC3H13 PRCP
NEU1 MRE11 NLRP8 STK11IP EIF3E GRIN2B RNF148 CNKSR2 CACHD1 PRR12 ABCB11 OR5W2 CDC20B PCSK2 KCNK4 IQUB RPL27 OSBPL10 OR4N2 ZRANB2 SLC34A1 ATG4D UTP3 OSGEPL1 ARCN1
MAP2 WSCD1 HHAT CEP290 WSB2 ADGRL3 GAPVD1 ZNF148 PNKD CD93 AHCYL1 FGF1 ZNF44 ZNF230 RAB36 IQSEC3 NDUFA1 PLCH2 PTX4 DENND2B ACSL1 WDR49 TBC1D5 EME1 DBH
H2BC6 NBPF12 STAB2 ACTL6B H4C2 C3 CERCAM TXNRD2 SMG1 FBXO28 MDC1 NUMBL RAP1GAP HNRNPH1 MARK4 SLC9A7 ITPA CSMD2 CASP12 GPATCH8 GAP43 ADGRV1 ZNF318 SHCBP1 SH3BP4
SMCR8 PDE4A PLEKHG1 SCN1A ORC4 FREM3 CC2D2B NT5M NEB URB2 DPYD KDM1B OR2M3 SGCD SI KMO DLX5 MARCKSL1 SEMA5A RBM28 MCM8 FAM149B1 CUL4B THG1L RNF133
BRIP1 DYNC2H1 WDR91 LRRC37B FUT9 BFAR ADAMTSL3 DPY19L2 RET HNRNPUL1 WDR89 MYC OR9G1 NLRP11 SPRED2 WNK1 RASAL2 OR51E2 UNC13B RBM15B PTPRH MCCC1 SFXN1 U2AF1 CEP295
CSMD1 MCOLN3 USP37 MRPL45 TAF8 CUL9 ADGRB3 COL19A1 FEZF1 PPP2R2A STAT5A AP1M2 GMPS POLR3A SYCP2 SYNGAP1 NAT10 KCNJ12 KIF27 IFT80 TAGLN2 SLC41A1 SPEN ESPL1 MCL1
MGA PRRT2 ZNF804A DNAH6 CLEC6A ZFHX4 SMARCD2 ATP10B DST STPG1 FLG SLC26A1 PAK4 CDC42 ACAP3 NKX2-8 RUMY2 ARSI SLC37A2 EFCAB14 APOB GRK2 CFAP46 SECISBP2L GARIN3
TMEM81 ADM2 OTUD5 ADAMTSL4 TAP2 PTGES3 PRSS42P FOXP1 TRAF7 RBM17 MYL5 EEF1DP1 TAF3 GADD45GIP1 NBEAL1 XAGE3 LMTK3 KRTAP10-9 MTR BAG6 MAFG ODF4 CELF1 WDR17 ALOX12
SLC35F3 LCA5 EPHB4 COL22A1 TRO FUCA1 MMP15 TLR3 EPS8L1 MCM6 D2HGDH ZNF343 CSPG4 MLH3 PRKRA CCDC88B NDST4 SWT1 NADK ZNF382 PCDHB8 JAKMIP3 ZNF831 CPXM2 MYOM1
KIAA0319 HSD11B1 DSC3 MYO7B OGDHL EHBP1 GALNT12 NCAPG2 EXOSC10 NPC1 RELCH CFAP65 KMT2A AKAP12 OBSL1 PDLIM7 ZC3H4 UTRN GLB1L SIM2 KIF26A WDR90 MED13 OR5F1 VWF
ZBTB44 THBS3 INSR XYLT2 ISOC1 ITGAL KRT40 PCDHGB3 PCDH9 MROH1 MYF5 FNDC5 FHOD3 DCDC2B SPAG11A MSH4 KLHL25 TMEM62 RILPL2 BUB3 LRCH3 RHBDF1 TUT4 CCDC8 ITIH3
ATG4C BCL11A ENDOD1 MED1 SLC12A4 FLRT2 CCDC144A ZCCHC12 APPL2 GPR37 HIF1A MTCL1 NGRN TLK1 POFUT2 RIPK2 SLC4A2 SLC6A16 SMO PTPN22 DNAH8 ADGRA1 KY SCN10A PCDHB13
ATAD3C PASK SCUBE3 TSKS SPTBN2 USP34 IRAG1 S1PR3 DDX12P VPS16 AGO2 STARD10 CASZ1 ATOSA VGLL2 AVEN TSPYL1 LGI2 RRM2 EHMT2 CPAMD8 LRP1B EPYC MAP3K20 IL17RA
TP53 CLEC16A XRN1 CDC20 ARHGEF17 MTMR11 MYO18A PRRC2B GTF2IRD1 RASGRF1 PRAMEF11 TBC1D22A HCN3 GSE1 ACTL7B SLC30A2 PKHD1L1 TAS1R3 EDAR IL9 SCN2A FMNL1 MUC17 FBXO42 YME1L1
ATAD2 MAP3K3 COL5A3 ZNF66 ERC2 MYO1D SDK2 SVIL INPP5D ALS2 OR4A5 MFSD12 MICB COBLL1 PADI1 AMIGO3 PALB2 RBM12 PARD3B IFT81 ICAM2 COL5A1 USP20 CLSTN1 DCHS2
C6 CFTR CBX2 ALK SHANK3 SLC5A11 CARNS1 ABCC8 TRPM6 SNTG1 CDC25B CNDP2 GGA2 ITPR2 ADAM23 ADIPOR2 COBL ERAP1 ENTREP2 KCNK9 SASH1 SH2D5 MUC6 GSDME SEC24D
CIMIP2A KRIT1 ACIN1 POM121 IKBKB ARTN MTHFS TOR2A GNAI1 NBPF10 GNAS SNRNP27 PPARGC1A S100A7A TWSG1 HRH3 NUP155 ANKK1 ARHGAP24 USH2A SLC19A2 CELSR1
